Organism: Xenopus tropicalis
Source: Gene Ontology annotations
Aspect: biological process
Evidence codes: IEA electronic annotation

Genes annotated directly (1):
- kat7 (lysine acetyltransferase 7): acts upstream of or within, IEA

GO term: positive regulation of hematopoietic stem cell proliferation
Any process that activates or increases the frequency, rate or extent of hematopoietic stem cell proliferation.
Identifier: GO:1902035
Synonyms: positive regulation of hemopoietic stem cell proliferation; up regulation of hematopoietic stem cell proliferation; up regulation of hemopoietic stem cell proliferation; up-regulation of hematopoietic stem cell proliferation; up-regulation of hemopoietic stem cell proliferation; upregulation of hematopoietic stem cell proliferation
Parent terms: is a regulation of hematopoietic stem cell proliferation; is a positive regulation of stem cell proliferation
Regulates: positively regulates hematopoietic stem cell proliferation
